Organism: Homo sapiens
Source: Harmonizome dataset HMDB Metabolites of Enzymes
Set type: metabolite
Association: protein-metabolite associations by manual literature curation
Measurement: association by literature curation

Genes (34):
- CPT1A (carnitine palmitoyltransferase 1A)
- LIPC (lipase C, hepatic type)
- DGAT2 (diacylglycerol O-acyltransferase 2)
- CETP (cholesteryl ester transfer protein)
- PNLIPRP2 (pancreatic lipase related protein 2 (gene/pseudogene))
- MOGAT3 (monoacylglycerol O-acyltransferase 3)
- P4HB (prolyl 4-hydroxylase subunit beta)
- MTTP (microsomal triglyceride transfer protein)
- LIPA (lipase A, lysosomal acid type)
- PNPLA4 (patatin like domain 4, phospholipase and triacylglycerol lipase)
- PLB1 (phospholipase B1)
- APOC3 (apolipoprotein C3)
- LIPF (lipase F, gastric type)
- CEL (carboxyl ester lipase)
- APOA4 (apolipoprotein A4)
- LPL (lipoprotein lipase)
- APOA1 (apolipoprotein A1)
- APOE (apolipoprotein E)
- LIPE (lipase E, hormone sensitive type)
- CES1 (carboxylesterase 1)
- MGLL (monoglyceride lipase)
- CPT1B (carnitine palmitoyltransferase 1B)
- APOA5 (apolipoprotein A5)
- PNPLA3 (patatin like domain 3, 1-acylglycerol-3-phosphate O-acyltransferase)
- PNLIP (pancreatic lipase)
- LIPG (lipase G, endothelial type)
- MOGAT2 (monoacylglycerol O-acyltransferase 2)
- PNLIPRP1 (pancreatic lipase related protein 1)
- APOB (apolipoprotein B)
- SLC27A1 (solute carrier family 27 member 1)
- CD36 (CD36 molecule (CD36 blood group))
- MOGAT1 (monoacylglycerol O-acyltransferase 1)
- DGAT1 (diacylglycerol O-acyltransferase 1)
- CPT2 (carnitine palmitoyltransferase 2)

Gene set: TG(20:0/20:4(8Z,11Z,14Z,17Z)/18:4(6Z,9Z,12Z,15Z))
Link: http://www.hmdb.ca/metabolites/HMDB46147
